# decreased mitochondrial phosphatidylserine level

Organism: Schizosaccharomyces pombe
Source: PomBase single-locus phenotype annotations

A cell phenotype observed in the vegetative growth phase of the life cycle in which the amount of phosphatidylserine measured in the mitochondrion differs from normal.

Genes whose perturbation gives this phenotype (1):
- emr1 (ermes regulator Emr1): emr1delta (deletion, microscopy) PMID:33483504

Identifier: FYPO:0007715
Synonyms: decreased mitochondrial phosphatidylserine level during vegetative growth; decreased mitochondrial PS level; decreased phosphatidylserine in mitochondria; decreased phosphatidylserine level in mitochondria; reduced mitochondrial phosphatidylserine level
Parent terms: is a altered level of substance in mitochondrion
